EPLC272H
Homo sapiens, Harmonizome dataset DepMap CRISPR Gene Dependency

Lung Squamous Cell Carcinoma cell line (Cancer Dependency Map)

Link: https://depmap.org/portal/cell_line/ACH-000585
Set type: cell line
Association: gene-cell line associations by sensitivity of cell line to gene knockdown
Measurement: relative cell proliferation

Genes (448):
HCAR2 IFT22 LRRC51 TMEM203 NYAP1 KRTAP5-9 SH3RF1 GNAI3 FGF4 SOS2 PPP1R18 PLCB3 FGF19 ZFP69B UFSP1 UCP3 PVRIG ZNF629 UCP2 SCMH1 PCOLCE GNAI2 EPG5 ZNF789 FGFR2
TRAPPC14 TMEM130 SPACDR PTPRF RASA4B PRR5 LRCH4 USP27X CALCR TECPR1 P2RY6 MAP2K6 BAIAP2L1 MAP2K7 GJC3 PCDH1 MAN2A2 PILRA CNPY4 MBD2 TESMIN DENND4A LMTK2 CTTN KLF17
CDKN2C TMEM53 MUTYH JAG1 DLGAP5 ACP4 ARHGEF17 JMJD7 GIGYF1 GAL SNAI2 TNNI1 ARHGAP21 MACROD1 NFASC CDYL PILRB MOGAT3 TIE1 JADE2 SZT2 SPECC1L MAP3K7 ALKBH4 MYO9B
GANC NEBL PRKACA EDN2 SLC22A8 KCTD15 OMP SLC1A7 GPR6 DNAJB9 ZNF691 MBLAC1 JKAMP TP63 IGHMBP2 MARCHF7 ZRANB1 CACNA1S TESPA1 FRS2 HDAC6 DNAJB13 CFAP57 CDK8 TNKS
CCDC17 RAB3B ZSCAN25 HPCAL4 UGCG DAZAP1 LRRC32 PIK3R2 CHMP1A C6orf15 EDC3 SACK1D AVPR1B SMURF2 PLA2G4F RNF144B YTHDF1 BSND ADORA1 B4GALT2 CZIB DLG5 CACFD1 BEGAIN FGFR4
FGF3 DYNLT4 PLOD3 ARL8A COA4 STT3B ATP6V1G2 TMEM170B PTH TXNDC12 TCF20 MOSPD3 TXNDC9 MARCHF3 B3GNT6 CASK IGFBP2 SLC60A1 CYP19A1 RIT1 PLEKHB1 CAPN3 RNF182 TNKS2 PAQR4
PQBP1 PNPLA5 ABI1 TNFAIP8 CNTROB LY75 TULP4 BHLHA15 RRAS2 ZNF684 NAT16 TSPAN17 FBXO42 AMBRA1 PLEKHA5 ZNRD2 TMPRSS12 GPX7 YIF1A MAPRE1 ZNF394 LCN15 SAP25 SMPD3 ANKRD17
PFDN4 AMMECR1 UBALD2 NEUROD4 BEST4 HS2ST1 P2RY2 ZBTB4 BTG1 UBR7 ITGA3 KIF2C RBM6 EID1 DOK1 ARID4A KLHL20 PLEKHG2 DLGAP3 TULP2 MBNL2 ACHE MAL ATXN2L SRRM5
UBL4A OR1I1 TMEM209 MEMO1 TSPAN1 NRXN1 ZNF462 ZNF169 SLC22A11 IKBKG GAST SPANXB1 ZKSCAN1 RIMKLA CIBAR2 HPDL TMEM125 FZR1 PPME1 SLC35A2 RNF31 MAP3K9 CC2D1B OR8J3 ABHD12B
ANKHD1 EXT2 EXTL3 GNG12 XPNPEP1 TRABD2B ARF6 BCL2L10 EHMT1 NADSYN1 PLSCR4 VPS50 RMND5A HTT FAM120A JUN MAN1A2 RECQL5 MGA ST3GAL3 ORAI2 RIMS3 RBM33 FBXO11 CCL26
HECTD3 LCN6 ENAM PTP4A1 GRHL2 PPP2R2A FADD NFKBIA OR8K1 MAP3K11 HSBP1 PGLYRP1 RASGEF1B NRARP TSPAN7 FERMT3 HDGFL2 KRTAP19-4 GPC2 POLDIP3 P3H1 NKTR PRR7 AGRP ZC3H10
ARHGEF16 B4GALT7 LMNB1 CBLL1 PTPN7 FOLR1 RBM15 DNAJC13 SLC44A4 GTSE1 LIN54 HMG20B PRLH SOX9 DDIT4 PCSK9 CANT1 MAP3K1 SYNPO2L HMMR MAP4K2 HECTD1 RCC2 TGM7 ENPP7
CSNK2A2 VGLL4 UNC45A FOXK1 ARMH1 OSBPL9 PIK3C2B BRK1 CCDC6 OCM2 JUNB IGFN1 DNAJB6 PABIR1 HNRNPAB THAP4 NEURL4 SHOC2 HLA-A RNF121 NEDD9 SULT2A1 PSPC1 ZFP69 IQSEC2
IL3 TFCP2 DUSP23 CCP110 TGM5 SNRPA CASTOR2 RABIF MRGPRD KDM2B IL18BP KLHDC8A SMIM9 NMNAT2 EBI3 HIP1 ZNF16 IRS2 IER3IP1 CTCFL RIPPLY1 GAMT YOD1 ATF3 DIS3L2
PSPN TP53BP1 BRI3 BAZ1B SEC16B SLC5A9 MGAT2 SOX15 CRAMP1 PWWP2A VPS26A SMURF1 PROB1 HEPACAM2 DRC5 EXT1 FAM20B ANGPT4 CCDC81 KCNQ4 MPL TRIP13 GNB2 ZC3HC1 LY6H
NELL1 CSDE1 IL40 CFAP144 PPARGC1B IGSF6 STRIP1 FAM110A PODN PPFIA1 LRRC1 EIPR1 DOCK5 MAPK1 ZSCAN21 PTCH2 ATP6V0E1 DPY19L2 STRADB SLC27A1 LCN10 DUS3L OR2C1 ATXN7 SLC35A3
FKBP2 ZW10 TRAF2 NONO FAM209B IL12RB1 RASGEF1C CRHR2 CNOT2 KNTC1 PDCL ERBB3 VAMP5 SLC9A4 KRTAP20-3 CKAP2L GHDC NFKBIB YTHDF2 H1-5 LARP7 ZDHHC24 TRIM4 PLA2G12A HEXIM1
TMEM210 KIAA1614 MRGPRF ZNF281 MAEA TAB2 SLC68A1 TACR2 PLA2G12B PSKH2 KMT5B SRRM2 BTBD7 ACTR1B KRTAP5-3 IQCF6 ADPRHL1 FAAH MEN1 KLK12 PSD THNSL2 ARID1A
